GO term: D-aminoacyl-tRNA deacylase activity
Species: Candida parapsilosis CDC317
Database: Gene Ontology annotations
Description: Catalysis of the reaction: a D-aminoacyl-tRNA + H2O = a D-alpha-amino acid + a tRNA + H+.  Removal of a D-amino acid from a charged tRNA.
Identifier: GO:0051499
Parent terms: is a aminoacyl-tRNA deacylase activity
Aspect: molecular function
Evidence codes: IEA electronic annotation

Genes annotated directly (1):
- CPAR2_102500 (D-aminoacyl-tRNA deacylase): enables, IEA
